Organism: Rattus norvegicus
Source: Gene Ontology annotations
Aspect: cellular component
Evidence codes: IDA direct assay; IMP mutant phenotype

Genes annotated directly (3):
- Dnm3 (dynamin 3): is active in, IDA (part of glutamatergic synapse; part of hippocampal formation) PMID:17880892; IMP (part of glutamatergic synapse; part of hippocampal formation) PMID:17880892
- Rab5a (RAB5A, member RAS oncogene family): is active in, IDA (part of glutamatergic synapse; part of hippocampal formation) PMID:15629704; IMP (part of glutamatergic synapse; part of hippocampal formation) PMID:15629704
- Rab5al1 (Rab5a, member RAS oncogene family-like 1): is active in, IDA (part of glutamatergic synapse; part of hippocampal formation) PMID:15629704; IMP (part of glutamatergic synapse; part of hippocampal formation) PMID:15629704

GO term: postsynaptic endocytic zone membrane
The region of the postsynaptic membrane that is part of the postsynaptic endocytic zone. This region of membrane is associated with stable clathrin puncta.
Identifier: GO:0098844
Parent terms: is a synaptic membrane; part of postsynaptic membrane; part of postsynaptic endocytic zone
